Disease: autosomal recessive limb-girdle muscular dystrophy type 2Y
Species: Xenopus tropicalis
Database: Alliance of Genome Resources disease annotations
Description: An autosomal recessive limb-girdle muscular dystrophy that has material basis in homozygous mutation in the TOR1AIP1 gene on chromosome 1q24.
Identifier: DOID:0110289
Synonyms: autosomal recessive muscular dystrophy due to LAP1B deficiency; autosomal recessive muscular dystrophy due to Torsin-1A-interacting protein 1 deficiency; autosomal recessive myopathy with rigid spine and distal joint contractures; LGMD2Y; limb-girdle muscular dystrophy type 2Y; MRRSDC
Parent terms: is a autosomal recessive limb-girdle muscular dystrophy
Evidence codes: IEA electronic annotation

Associated genes (1):
- tor1aip2 (torsin A interacting protein 2): implicated via orthology, IEA based on TOR1AIP1 (Hsa)
